Organism: Rattus norvegicus
Source: Gene Ontology annotations
Aspect: biological process
Evidence codes: IDA direct assay; IEA electronic annotation; IGI genetic interaction; IMP mutant phenotype; ISO sequence orthology

Genes annotated directly (13):
- Tlr6 (toll-like receptor 6): involved in, IEA; ISO
- Cyba (cytochrome b-245 alpha chain): involved in, IEA; ISO
- Alox12 (arachidonate 12-lipoxygenase, 12S type): involved in, IMP PMID:15450084
- Adcy10 (adenylate cyclase 10): involved in, IMP PMID:28386847
- Grin1 (glutamate ionotropic receptor NMDA type subunit 1): involved in, IGI with ComplexPortal:CPX-1134 (occurs in hippocampal neuron) PMID:17308309
- Mfn2 (mitofusin 2): involved in, IMP PMID:27997345
- Park7 (Parkinsonism associated deglycase): acts upstream of or within, ISO
- Clcn3 (Cl-/H+ antiporter 3): acts upstream of or within, ISO
- Il4 (interleukin 4): involved in, IDA PMID:24073824
- Lcn2 (lipocalin 2): involved in, IDA PMID:25557118
- Hdac4 (histone deacetylase 4): involved in, IMP PMID:24166750
- Slc5a3 (solute carrier family 5 member 3): acts upstream of or within, ISO
- Ogt (O-linked N-acetylglucosamine (GlcNAc) transferase): involved in, IMP PMID:21712532

Genes annotated directly: involved in, ISO (7):
- Rab27a (RAB27A, member RAS oncogene family)
- LOC134486712 (platelet glycoprotein 4-like)
- Tlr4 (toll-like receptor 4)
- Adgrb1 (adhesion G protein-coupled receptor B1)
- Cd36 (CD36 molecule)
- Cd36l1 (CD36 molecule like 1)
- Fas (Fas cell surface death receptor)

Genes annotated directly: acts upstream of, ISO (4):
Mir24-1, Mir675, Mir24-2, Plcg2

Further genes annotated to more specific terms (5):
Duoxa1, Zfp13, Sod2, Duoxa2, Nox4

GO term: positive regulation of reactive oxygen species biosynthetic process
Any process that activates or increases the frequency, rate or extent of reactive oxygen species biosynthetic process.
Identifier: GO:1903428
Synonyms: positive regulation of reactive oxygen species anabolism; positive regulation of reactive oxygen species biosynthesis; positive regulation of reactive oxygen species formation; positive regulation of reactive oxygen species synthesis; up regulation of reactive oxygen species anabolism; up regulation of reactive oxygen species biosynthesis
Parent terms: is a positive regulation of biosynthetic process; is a regulation of reactive oxygen species biosynthetic process; is a positive regulation of reactive oxygen species metabolic process
Regulates: positively regulates reactive oxygen species biosynthetic process
Child terms with annotated genes: positive regulation of hydrogen peroxide biosynthetic process (6)
